Organism: Homo sapiens
Source: miEAA, NPInter precursor

microRNAs (1):
hsa-mir-122

microRNA set: RUNDC3A
